Organism: Drosophila melanogaster
Source: Alliance of Genome Resources disease annotations
Evidence codes: IEA electronic annotation

Associated genes (1):
- CG3803 (uncharacterized protein): implicated via orthology, IEA based on COX15 (Sce)

Further genes annotated to more specific terms (29):
Fs CG7724 Dop1R2 CG9436 ATPsynbeta Cyp4d1 tai Octbeta3R ARY Cyp4g1 Octbeta2R Cyp4p1 Hr96 Hmgcr CycD Akt ldd PolG1 Snmp1 dnc Cyp4ad1 Cyp4d2 Cyp312a1 Spn28Dc ple
spo CG10638 spok Snmp2

Disease: ovarian dysfunction
An ovarian disease that is characterized by irregular or absent ovulation.
Identifier: DOID:1414
Parent terms: is a ovarian disease
Child terms with annotated genes: premature menopause (3); polycystic ovary syndrome (26)
